# Familial partial lipodystrophy, Dunnigan type

Organism: Homo sapiens
Source: Orphanet rare diseases and associated genes

A rare, genetic lipodystrophy characterized by a loss of subcutaneous adipose tissue from the trunk, buttocks and limbs; fat accumulation in the neck, face, axillary and pelvic regions; muscular hypertrophy; and usually associated with metabolic complications such as insulin resistance, diabetes mellitus, dyslipidemia and liver steatosis.

Associated genes (1):
- LMNA (lamin A/C): disease-causing germline mutation(s), PMID:10739751 PMID:10587585

Identifier: ORPHA:2348
Parent terms: is a Progeroid syndrome; is a Familial partial lipodystrophy; is a Laminopathy with lipodystrophy; is a Genetic progeroid syndrome
